# BL2519 (VCP)

Organism: Homo sapiens
Source: Harmonizome dataset NURSA Protein Complexes
Set type: protein complex
Association: protein-protein complex associations by identification of protein in complex recovered using IP-MS
Measurement: protein complex by immuno-precipitation followed by mass spectrometry

Genes (318):
CSTF3, DYNLL2, HNRNPU, POLR1A, PRDX1, TUBB2A, ALYREF, CCT3, HNRNPA1, FIP1L1, FEN1, HNRNPD, DCD, NFATC2IP, DNM1L, HNRNPLL, PDCD6IP, SMCHD1, TAF9, EEF1A2, FAF1, SNU13, POLR1G, SMC3, KIF23,
RBM4, GATAD2B, CBX8, CCT4, SFPQ, DDX6, DMAP1, GTF2I, RFC5, JPT2, RBMX, MAD2L1, CCT5, EIF4A2, NDRG3, EFTUD2, DDX19A, ACTG2, PPP1R12A, ELOA, MYBBP1A, NDRG1, DIAPH3, WTAP, NCAPG,
DDX5, H4C1, MAGED2, TAGLN2, HDAC1, SNRPF, DNM2, UBAP2L, WAPL, PPP1R12C, SMC4, POLDIP3, RXRB, ELOC, RBM25, FUBP1, UBA1, CCT2, ZC3H11A, DSP, AIP, HSPA1L, TCP1, TBC1D4, MSH2,
TUBB7P, TOP2A, GPI, WRNIP1, RPS17, RAD21, RPRD2, HDLBP, NUP153, RACGAP1, ARF3, RCOR1, CUL4B, PHGDH, BYSL, TRMT112, EIF5B, CCAR1, S100P, SRGAP2, ACTL6A, SEPTIN9, IQGAP1, HNRNPF, ANLN,
GTF3C5, RFC1, RBM33, HSPA5, MTA3, TMPO, CPSF6, TPI1, NFRKB, LIN54, FKBP15, DRG1, CDK9, XRCC6, HNRNPA3, NUP155, PIAS1, HSPA6, HSP90AB1, HSP90AA1, TKT, RBM15, KIF24, TAGLN3, RPA1,
ARHGEF2, TXN, TTK, SMARCA5, RUVBL1, SNRNP200, EIF4G1, RBM39, KIF2C, C19orf47, CNOT9, RBBP7, RNASEH2A, EIF4A3, IPO9, TOP2B, CLASP2, NUP160, SMARCC1, EIF3L, RCN1, POLR2H, POLR1E, PGK1, ANXA2,
PRPF8, DDX3Y, CHERP, TMEM263, SMARCAD1, MAP2K7, HSPA1B, BIN2, C4B, UBA52, KCTD20, CSE1L, RRP1B, PPP1CB, ARHGEF1, TAF10, COPZ1, DDIT4, PEBP1, SMC1A, ABCF3, HSPA8, MSH6, HNRNPM, DDX21,
RUVBL2, GAPDH, SEPTIN2, DDX46, SMARCA4, DIDO1, MTA2, FHL3, PARP1, HNRNPK, SNRPN, HDAC2, SEPTIN6, MAP2K1, HLTF, YWHAE, SYNE2, ZNF395, KPNB1, NELFCD, KHDRBS1, DDX39A, HECTD3, PCBP1, NACA,
EEF1A1, HSPB1, PABPC4, SCAF4, CNOT1, TBC1D15, LAS1L, VIM, NUMA1, NAT10, PFKP, CLASP1, CCAR2, GPATCH4, TUBB, PRC1, LMNA, ORC2, PSMA5, QKI, CENPE, ATXN10, YWHAB, NUDC, PNO1,
CCT6A, SKIC2, RIF1, TUBB6, PDS5A, TUBA3E, PUF60, GTF3C1, WDR82, DKC1, SYMPK, MATR3, RAD50, TCOF1, BLM, RFC4, MAP2K2, CKAP5, FASN, GCN1, NELFB, NELFA, PRPF6, KIFC1, SMARCC2,
LCN9, DDB1, FANCI, NHP2, NUP133, PHF8, ACTG1, GTF2H4, HNRNPL, API5, COIL, ZFHX4, MKI67, ANXA1, HELLS, KPNA3, NOP56, PCBP2, KPNA2, RANGAP1, DIAPH1, TARDBP, TOP1, EIF4A1, RFC2,
TUBB4B, DNM3, NSUN2, U2SURP, YWHAZ, U2AF1, PRPF40A, NOLC1, KPNA1, VASP, EIF2S1, CALU, EIF3K, YWHAQ, SRGAP1, PPIA, HNRNPA2B1, NOP58, IFI16, EEF1G, ALDOA, ELAVL1, HCFC1, RBBP5, SOD1,
MAD1L1, YWHAG, IPO5, RFC3, POLR1C, PCBP3, HSPA2, CILP, PTBP1, TRIP13, NONO, XPO1, FIS1, TUBA1C, DDX17, HNRNPH1, ENO1, RAVER1
